# MYH9 related thrombocytopenia

Organism: Homo sapiens
Source: Enrichr library Rare Diseases AutoRIF Gene Lists
Set type: genes associated with a disease
Resource: https://amp.pharm.mssm.edu/geneshot/

Genes (35):
- ADAMTS13 (ADAM metallopeptidase with thrombospondin type 1 motif 13)
- ANKRD26 (ankyrin repeat domain 26)
- ASL (argininosuccinate lyase)
- BCR (BCR activator of RhoGEF and GTPase)
- CASP3 (caspase 3)
- COIL (coilin)
- CXCL12 (C-X-C motif chemokine ligand 12)
- DIAPH1 (diaphanous related formin 1)
- FLI1 (Fli-1 proto-oncogene, ETS transcription factor)
- FMNL1 (formin like 1)
- FRY (FRY microtubule binding protein)
- GATA1 (GATA binding protein 1)
- GFI1B (growth factor independent 1B transcriptional repressor)
- GJB2 (gap junction protein beta 2)
- GJB3 (gap junction protein beta 3)
- GJB6 (gap junction protein beta 6)
- HPD (4-hydroxyphenylpyruvate dioxygenase)
- ITGA2B (integrin subunit alpha 2b)
- ITGB3 (integrin subunit beta 3)
- JAK2 (Janus kinase 2)
- MPL (MPL proto-oncogene, thrombopoietin receptor)
- MYH2 (myosin heavy chain 2)
- MYH3 (myosin heavy chain 3)
- MYH7 (myosin heavy chain 7)
- MYH8 (myosin heavy chain 8)
- MYH9 (myosin heavy chain 9)
- PKD2 (polycystin 2, transient receptor potential cation channel)
- RHO (rhodopsin)
- RUNX1 (RUNX family transcription factor 1)
- SRC (SRC proto-oncogene, non-receptor tyrosine kinase)
- TG (thyroglobulin)
- THBS1 (thrombospondin 1)
- THPO (thrombopoietin)
- TPO (thyroid peroxidase)
- TUBB1 (tubulin beta 1 class VI)
